Organism: Homo sapiens
Source: Probes & Drugs

Targets (11):
- ADRA1A (adrenoceptor alpha 1A): biochemical pActivity 5.3
- ADRA2C (adrenoceptor alpha 2C): biochemical pActivity 5.43
- HTR1A (5-hydroxytryptamine receptor 1A): agonist; biochemical pActivity 6.3
- HTR1B (5-hydroxytryptamine receptor 1B): agonist; biochemical pActivity 6.3
- HTR1D (5-hydroxytryptamine receptor 1D): agonist; biochemical pActivity 6.2
- HTR1E (5-hydroxytryptamine receptor 1E): agonist; biochemical pActivity 5.8
- HTR1F (5-hydroxytryptamine receptor 1F): agonist; biochemical pActivity 8.2
- HTR2A (5-hydroxytryptamine receptor 2A): agonist; biochemical pActivity 5.4
- HTR2B (5-hydroxytryptamine receptor 2B): agonist; biochemical pActivity 5.8
- HTR2C (5-hydroxytryptamine receptor 2C): agonist; biochemical pActivity 5.5
- HTR7 (5-hydroxytryptamine receptor 7): agonist; biochemical pActivity 5.3

Compound: LY344864
